# artery morphogenesis (GO:0048844)

Organism: Danio rerio
Source: FishEnrichr library GO Biological Process 2018
Set type: genes annotated to a Gene Ontology biological process

Genes (16):
acvrl1 calcrla gipc1 hey2 kdrl meis1b myo6a nkx2 ntn1a plcg1 ptprja ptprjb.1 sema3aa tal1 tfap2b vegfaa
